Organism: Homo sapiens
Source: Gene Ontology annotations
Aspect: molecular function
Evidence codes: EXP inferred from experiment; IBA biological aspect of ancestor; IDA direct assay; IEA electronic annotation; ISS sequence or structural similarity

Genes annotated directly (3):
- ME1 (malic enzyme 1): enables, EXP PMID:7622060; IDA PMID:7757881; IDA PMID:8187880; IDA PMID:8804575; 3 more
- ME2 (malic enzyme 2): enables, IBA
- ME3 (malic enzyme 3): enables, IDA PMID:7818469; IEA; IBA

GO term: malate dehydrogenase (decarboxylating) (NADP+) activity
Catalysis of the reaction: (S)-malate + NADP+ = pyruvate + CO2 + NADPH.
Identifier: GO:0004473
Parent terms: is a malic enzyme activity; is a oxidoreductase activity, acting on the CH-OH group of donors, NAD or NADP as acceptor
